Compound: hSMG-1 inhibitor 11e
Species: Homo sapiens
Database: Probes & Drugs

Targets (5):
- CDK1 (cyclin dependent kinase 1): biochemical pActivity 5.92
- PIK3CG (phosphatidylinositol-4,5-bisphosphate 3-kinase catalytic subunit gamma): biochemical pActivity 7.14
- MTOR (mechanistic target of rapamycin kinase): biochemical pActivity 7.35
- PIK3CA (phosphatidylinositol-4,5-bisphosphate 3-kinase catalytic subunit alpha): biochemical pActivity 7.21
- CDK2 (cyclin dependent kinase 2): biochemical pActivity 6.34
